Organism: Mus musculus
Source: Enrichr library Allen Brain Atlas 10x scRNA 2021
Set type: marker genes of a cell type
Resource: https://portal.brain-map.org/

Up-regulated or higher (106):
Tsga10, Crtac1, Gpd1, Pabpc4, Kcnk1, Slit1, Wipf3, Comt, Sfpq, Gm20642, Mgat3, Dock10, Epha7, Sox11, Gm42477, Exoc1, Nt5dc3, Maml3, Tpt1, Ank3, Ccnt2, Rpl41, Tle1, Plekha2, Acvr1,
Ppfia2, Kcnc3, Olah, Camkk1, Dlgap2, Kcna4, Dipk1a, Gprc5b, Lratd1, Zfp1, Ehd3, Ube2e3, Lyst, Pcdh8, Srxn1, Dcun1d5, Mir124a-1hg, Rpl13a, Adgrl3, Rpl36al, Trnp1, A330009N23Rik, Mt1, Fmnl1, Actb,
Pabpc1, Bhlhe41, 2300009A05Rik, Ptprz1, Trpm3, Anxa11, Rab40b, Kbtbd11, Erh, Zng1, Rpa1, Prpf38b, Bag4, Rwdd1, Mapk4, Plekhg5, Ppp4r2, Btbd3, Acvr1c, Pno1, Pfn1, Rbbp7, Clvs2, Fth1, Ski,
Sipa1l3, Inhba, Ago2, Kcna1, Rps2, Nrg2, H2bc4, Knop1, Rab11fip3, Pdzd2, Mmel1, Jph1, Usp2, Emc6, Tlcd2, Kcnc4, Ppp1r16b, Maml2, Snrpg, Rfx3, Gm28376, Nefm, Blnk, Noct, Acap2,
Cebpb, Pitpnm2, Tfdp1, Ssna1, Epha10, Cop1

Down-regulated or lower (372):
Unc80, Dnm1, Prkn, Rab11fip2, Ppm1a, Iscu, Purg, AC165953.2, Akt3, Lrp1, Pja1, Casc3, Fry, Vezt, Anapc11, Gas7, Nenf, Kif21a, Wipf2, Mical3, Eif3k, Jakmip1, Ywhaq, Tango2, Oxr1,
Dzank1, Wdfy3, Anapc5, Itfg1, G3bp2, Larp4b, Nav2, Itm2c, Bri3, Atp6v1c1, Dennd1a, Nedd4, Myl12b, Pgm2l1, Eps15, Plekhb2, Arfgef3, Rnf157, Rap1gds1, Map7d2, Sult4a1, Scoc, Sms, Acot13, Dynlrb1, Ncoa7,
Gmcl1, Psmd7, Rnf11, Kcnh7, Smim48, Elavl3, Tmx3, Csrnp3, Asic2, Trappc9, Ly6h, Cadm3, Macf1, Dnajc6, Rmdn1, Rsbn1, Syt16, Map4k3, Slc12a5, Gnl3l, Rsrp1, Dscam, Smim10l1, Evi5, Arl8a,
Tnrc6b, Prkcz, Chd6, Thrb, Atxn2, Tspyl4, Cplx1, Tubb5, Pura, Tceal9, Hnrnph3, Cbx5, Smim13, Atcay, Ube4b, Fis1, Celsr2, Hp1bp3, Reep5, Ptprn2, Spock2, Cds2, Ubr1, Snap47, Ankrd12,
Eid1, Cend1, Fbxo9, Prkar1b, Mapk9, Mzt1, Bnip3l, Micu3, Bmyc, Gad1, Golga4, Pdcd4, Zbtb7a, Lonrf2, Srpk2, Clip3, Ei24, Ctsb, Arl6ip1, Cacna1b, Cntn4, Cisd1, Eml6, Gm10036, Lmbrd1,
Pnisr, Dnm3, Gm4131, Ogfrl1, Map2k4, Cep20, Hecw2, Dst, Sh3gl2, Slc38a1, Ccdc124, Tuba1b, Bag1, Syt13, Rab3a, Herc1, Clstn1, Tle5, Psmd1, Emc10, Reep1, Astn1, Fmn2, Mien1, Dnm1l,
Bicd1, Ube2ql1, Dync1li2, Pclo, Mff, Copg1, Bcl11a, Syngr3, Bptf, Ppp2r2b, Chd2, Atp9a, Nfe2l1, Syngr1, Dpcd, Stau2, Snhg11, Rora, Atp6v1g1, Ap4s1, Ksr2, Peg3, Arl2bp, Lnpep, Ankra2,
Ralbp1, Bpnt2, Glrb, Iqsec1, Smarca2, Tmem191, Itm2b, Eef1a2, Cpeb3, Ank, Hecw1, Rab3c, Mapk8, Ttll7, Bmerb1, Slc25a12, Phactr1, Aplp2, Kcnq3, Dpysl2, Ppm1k, Scamp1, Oaz2, Dennd5b, Gm10684,
Trim44, Cdk5r1, Ntan1, Syt4, Spop, Samd12, Wnk3, Septin7, Reps2, GM26848, Tsc22d1, Clasp2, Ablim1, Tmem178b, Tpi1, Selenok, Cbarp, Atp6ap2, Lnpk, Use1, Nicol1, Rnf227, Vti1b, Nrsn1, Faim2,
Nmt2, Cdc50a, Sqstm1, Rit2, Ramac, Acaca, Tpr, Pcmt1, Slc8a1, Ids, Tmx4, 1500011B03Rik, Clstn3, Ptprg, Napg, Kifap3, Khdrbs3, Hdgf, Rnf14, Pkn2, Adar, Sv2a, Kcnb2, Rnf24, Atp6ap1,
Pfdn5, Exoc6b, Gabarap, Scamp5, Polr2m, Vsnl1, Slc22a17, Srrm3, Kmt2e, Nalcn, Ahi1, Srcin1, Dmd, Tmod2, Cdk14, Dnaaf9, Rp9, Scmh1, Tubb4a, Nudt19, Araf, Kidins220, 2210016L21Rik, Apc, Dusp3,
Afdn, Cyrib, Myo5a, Grip1, Nmnat2, CYHR1, Ralyl, Serp2, Rpl11, Dock9, Rex1bd, Dtd1, Ftx, Dnajb4, Bcas3, Mdh1, Impact, Apbb1, Tusc2, Tmem183a, Pak3, Igip, Fbxl17, Atl1, Tmem151a,
Trim37, Syt11, Rbfox2, Tenm4, Golgb1, Add1, Gpx4, Uchl1, Slc30a9, Spag9, Ociad1, Rnf220, Usp22, Dync1i1, Frrs1l, Fgf12, Hectd4, Rims2, Septin11, Zcchc18, Guk1, Coa3, Adam22, Pdha1, Kcnq5,
Hdgfl3, Psip1, Sncb, Rnf187, A230057D06Rik, Dynlt3, Sez6l2, Atp6v0e2, Stmn3, Pdxp, Gdap1, Hcn1, Akap6, Nav3, Arhgap26, Abhd18, Pgrmc1, Fut9, Cd47, Cntnap2, Dop1a, Scn2b, Gria4, Alg2, Necap1,
Rock2, Nsg1, Kmt2a, Rufy3, Bri3bp, Cadps, Castor2, Ralgps1, Taok3, Hivep3, Idh3a, Aktip, Gm48091, Ptprs, Commd6, Lamtor2, Scaper, Pak1, Eif1b, Gnai1, Ctnna2

Set: Mouse 121 DG
